# hsa00500 Starch and sucrose metabolism

Organism: Homo sapiens
Source: miEAA, miRWalk Pathways mature

microRNAs (49):
hsa-miR-30a-5p, hsa-let-7b-5p, hsa-miR-23a-3p, hsa-miR-10b-5p, hsa-miR-106b-5p, hsa-miR-192-5p, hsa-miR-16-5p, hsa-miR-17-5p, hsa-miR-142-3p, hsa-miR-1180-3p, hsa-miR-10a-5p, hsa-miR-760, hsa-miR-122-5p, hsa-miR-1-3p, hsa-miR-346, hsa-miR-26b-5p, hsa-miR-9-5p, hsa-miR-98-5p, hsa-miR-375-3p, hsa-miR-296-3p, hsa-miR-24-3p, hsa-miR-20a-5p, hsa-miR-20a-3p, hsa-miR-125a-5p, hsa-miR-92a-3p,
hsa-miR-93-5p, hsa-miR-92b-5p, hsa-miR-99b-5p, hsa-miR-125b-5p, hsa-miR-331-3p, hsa-miR-15a-5p, hsa-miR-23b-3p, hsa-miR-143-3p, hsa-miR-484, hsa-miR-193b-3p, hsa-miR-1229-3p, hsa-miR-215-5p, hsa-miR-615-3p, hsa-miR-32-5p, hsa-miR-34a-5p, hsa-miR-124-3p, hsa-miR-1296-5p, hsa-miR-335-5p, hsa-miR-455-3p, hsa-miR-149-5p, hsa-miR-671-5p, hsa-miR-191-5p, hsa-miR-155-5p, hsa-miR-744-5p
